Organism: Mus musculus
Source: miEAA, miRPathDB GO Cellular component mature

microRNAs (13):
- mmu-miR-1968-5p
- mmu-miR-291a-5p
- mmu-miR-291b-5p
- mmu-miR-3058-5p
- mmu-miR-3074-1-3p
- mmu-miR-328-3p
- mmu-miR-33-5p
- mmu-miR-331-3p
- mmu-miR-335-5p
- mmu-miR-409-3p
- mmu-miR-486a-5p
- mmu-miR-486b-5p
- mmu-miR-673-3p

microRNA set: intrinsic component of endoplasmic reticulum membrane
